GO term: positive regulation of heart growth
Species: Gallus gallus
Database: Gene Ontology annotations
Description: Any process that increases the rate or extent of heart growth. Heart growth is the increase in size or mass of the heart.
Identifier: GO:0060421
Parent terms: is a positive regulation of organ growth; is a regulation of heart growth
Regulates: positively regulates heart growth
Child terms with annotated genes: positive regulation of cardiac muscle tissue growth (12)
Aspect: biological process
Evidence codes: IEA electronic annotation

Genes annotated directly (2):
- PROX1 (prospero homeobox 1): involved in, IEA
- ACACB (acetyl-CoA carboxylase beta): involved in, IEA

Further genes annotated to more specific terms (12):
BMP10, BMPR1A, ERBB4, GLI1, IGF1, NOTCH1, PIM1, RBPJ, TBX2, TBX20, YAP1, ZFPM2
